# zinc ion transport

Organism: Candida parapsilosis CDC317
Source: Gene Ontology annotations
Aspect: biological process
Evidence codes: IEA electronic annotation

The directed movement of zinc (Zn II) ions into, out of or within a cell, or between cells, by means of some agent such as a transporter or pore.

Genes annotated directly (1):
- CPAR2_503090 (Mn(2+) transporter): acts upstream of or within, IEA

Further genes annotated to more specific terms (5):
- CPAR2_806720 (uncharacterized protein)
- ZRT2 (low-affinity Zn(2+) transporter)
- CPAR2_212100 (Zn(2+) transporter)
- CPAR2_806710 (uncharacterized protein)
- CPAR2_403020 (Zn(2+) transporter)

Identifier: GO:0006829
Synonyms: zinc II ion transport; zinc transport
Parent terms: is a transition metal ion transport
Child terms with annotated genes: zinc ion transmembrane transport (5)
